Organism: Mus musculus
Source: miEAA, miRTarBase mature

microRNAs (2):
mmu-let-7b-5p, mmu-miR-17-5p

microRNA set: Mycbp
